# endodermal cell fate specification

Organism: Arabidopsis thaliana
Source: Gene Ontology annotations
Aspect: biological process
Evidence codes: IGI genetic interaction

The cell fate determination process that results in a cell becoming capable of differentiating autonomously into an endoderm cell in an environment that is neutral with respect to the developmental pathway; upon specification, the cell fate can be reversed.

Genes annotated directly (1):
- AT5G41920 (GRAS family transcription factor): involved in, IGI with SCR PMID:26415082

Identifier: GO:0001714
Synonyms: endoderm cell fate specification
Parent terms: is a cell fate specification; part of endodermal cell fate commitment
